ABprapaaaap
Caenorhabditis elegans, Alliance of Genome Resources curated wild-type expression

embryonic cell

Identifier: WBbt:0006184
Parent terms: is a embryonic cell

Genes expressed here (3):
- egl-18 (Putative transcription factor egl-18): (Nematoda Life Stage, in situ reporter) PMID:11532911
- elt-6 (Transcription factor elt-6): (Nematoda Life Stage, in situ reporter) PMID:11532911
- ten-1 (EGF-like domain-containing protein;Teneurin-1;Tox-GHH domain-containing protein): (Nematoda Life Stage, in situ reporter) PMID:15936327
